microRNA set: MSC
Species: Homo sapiens
Database: miEAA, miRTarBase mature

microRNAs (28):
hsa-miR-3196 hsa-miR-939-5p hsa-miR-4260 hsa-miR-218-5p hsa-miR-5007-5p hsa-miR-3150a-3p hsa-miR-1203 hsa-miR-6816-5p hsa-miR-3175 hsa-miR-378a-3p hsa-miR-6763-5p hsa-miR-4745-5p hsa-miR-7114-5p hsa-miR-6825-5p hsa-miR-6789-3p hsa-miR-2467-3p hsa-miR-4259 hsa-miR-1227-5p hsa-miR-491-5p hsa-miR-769-5p hsa-miR-146a-5p hsa-miR-1296-3p hsa-miR-3180-3p hsa-miR-571 hsa-miR-3180
hsa-miR-1343-5p hsa-miR-3678-3p hsa-miR-4481
